CHAT (Homo sapiens): relations recorded in curated interaction databases

CHAT interacts with ABLIM2 (IntAct) [PMID 32814053]; ACAA2 (BioGRID) [PMID 26344197]; AGGF1 (IntAct) [PMID 32814053]; ARHGEF38 (IntAct) [PMID 32814053]; ASCL4 (IntAct) [PMID 32814053]; ATP5IF1 (IntAct) [PMID 32814053]; BAHD1 (IntAct) [PMID 32814053]; BAIAP2 (IntAct) [PMID 32814053]; BRPF3 (IntAct) [PMID 32814053]; BRWD1 (IntAct) [PMID 32814053]; C10orf88 (IntAct) [PMID 32814053]; C22orf39 (IntAct) [PMID 32814053]; C8orf48 (IntAct) [PMID 32814053]; CAMK2A (HPRD) [PMID 12486117]; CAMK2G (HPRD) [PMID 12486117]; CAPN3 (IntAct) [PMID 32814053]; CBX4 (IntAct) [PMID 32814053]; CCDC141 (IntAct) [PMID 32814053]; CDS2 (IntAct) [PMID 32814053]; CENPH (IntAct) [PMID 32814053]; CHMP7 (IntAct) [PMID 32814053]; CHST8 (IntAct) [PMID 32814053]; CIMAP1D (IntAct) [PMID 32814053]; DPF1 (IntAct) [PMID 32814053]; DPYS (IntAct) [PMID 32814053].
CHAT interacts with DVL2 (IntAct) [PMID 32814053]; EEF1DP3 (IntAct) [PMID 32814053]; ELAPOR1 (IntAct) [PMID 32814053]; ELL2 (IntAct) [PMID 32814053]; ESRP1 (IntAct) [PMID 32814053]; EZH2 (IntAct) [PMID 32814053]; FAM9A (IntAct) [PMID 32814053]; FOSL1 (IntAct) [PMID 32814053]; FOXA3 (IntAct) [PMID 32814053]; GABPB1 (IntAct) [PMID 32814053]; GATA2 (IntAct) [PMID 32814053]; GATA3 (IntAct) [PMID 32814053]; GUSBP1 (IntAct) [PMID 32814053]; HID1 (IntAct) [PMID 32814053]; HSD17B12 (IntAct) [PMID 32814053]; HSP90AA1 (BioGRID) [PMID 29311808]; HSPA4 (BioGRID) [PMID 29311808]; HSPD1 (IntAct) [PMID 32814053]; ID1 (IntAct) [PMID 32814053]; IL37 (IntAct) [PMID 32814053]; IQUB (IntAct) [PMID 32814053]; ISCA2 (IntAct) [PMID 32814053]; JUNB (IntAct) [PMID 32814053]; KCTD17 (IntAct) [PMID 32814053]; KLC3 (IntAct) [PMID 32814053].
CHAT interacts with KRT19 (IntAct) [PMID 32814053]; KRT33B (IntAct) [PMID 32814053]; KRTAP8-1 (IntAct) [PMID 32814053]; LAMTOR1 (IntAct) [PMID 32814053]; LASP1 (IntAct) [PMID 32814053]; MAOB (IntAct) [PMID 32814053]; MAP1LC3B (IntAct) [PMID 32814053]; MIIP (IntAct) [PMID 32814053]; MLST8 (IntAct) [PMID 32814053]; MNS1 (IntAct) [PMID 32814053]; MRAP (IntAct) [PMID 32814053]; MRM1 (IntAct) [PMID 32814053]; MSANTD3 (IntAct) [PMID 32814053]; MYC (IntAct) [PMID 32814053]; NBL1 (IntAct) [PMID 32814053]; NCF1 (IntAct) [PMID 32814053]; NDEL1 (IntAct) [PMID 32814053]; NEDD9 (HPRD) [PMID 10692442]; ODF2 (IntAct) [PMID 32814053]; PARP11 (IntAct) [PMID 32814053]; PDE4DIP (IntAct) [PMID 32814053]; PDE6H (IntAct) [PMID 32814053]; PLEKHS1 (IntAct) [PMID 32814053]; PNKP (IntAct) [PMID 32814053]; PPP1R16A (IntAct) [PMID 32814053].
CHAT interacts with PRKCA (HPRD) [PMID 12486117]; PRKCB (HPRD) [PMID 15381704]; PRKCD (HPRD) [PMID 15381704]; PRKCE (HPRD) [PMID 15381704]; PRKCG (HPRD) [PMID 15381704]; PRKCZ (HPRD) [PMID 15381704]; PRPF39 (IntAct) [PMID 32814053]; RALBP1 (IntAct) [PMID 32814053]; RARS1 (BioGRID) [PMID 26344197]; RBM46 (IntAct) [PMID 32814053]; RELA (IntAct) [PMID 32814053]; RGR (IntAct) [PMID 32814053]; RNF208 (IntAct) [PMID 32814053]; RPL31 (IntAct) [PMID 32814053]; RUSC1-AS1 (IntAct) [PMID 32814053]; SCAPER (IntAct) [PMID 32814053]; SDCCAG8 (IntAct) [PMID 32814053]; SPATA12 (IntAct) [PMID 32814053]; SPATS1 (IntAct) [PMID 32814053]; SPRED2 (IntAct) [PMID 32814053]; SPRY4 (IntAct) [PMID 32814053]; STAM (IntAct) [PMID 32814053]; STUB1 (BioGRID) [PMID 29311808]; STX19 (IntAct) [PMID 32814053]; TADA3 (IntAct) [PMID 32814053].
CHAT interacts with TBCC (IntAct) [PMID 32814053]; TCAP (IntAct) [PMID 32814053]; TENT5B (IntAct) [PMID 32814053]; THAP3 (IntAct) [PMID 32814053]; TMUB2 (IntAct) [PMID 32814053]; TRIM69 (IntAct) [PMID 32814053]; TSC22D4 (IntAct) [PMID 32814053]; TSNAX (IntAct) [PMID 32814053]; UBE2A (IntAct) [PMID 32814053]; UBL4A (IntAct) [PMID 32814053]; VPS11 (IntAct) [PMID 32814053]; VWFP1 (BioGRID) [PMID 12486117]; WT1 (IntAct) [PMID 32814053]; ZC2HC1C (IntAct) [PMID 32814053]; ZNF829 (IntAct) [PMID 32814053].